Organism: Homo sapiens
Source: Harmonizome dataset GWASdb SNP-Phenotype Associations
Set type: phenotype
Association: gene-phenotype associations by manual GWAS curation
Measurement: genetic association by data aggregation from genome-wide association and other genetic association studies

Genes (108):
- ANXA11 (annexin A11)
- TSBP1 (testis expressed basic protein 1)
- BTNL2 (butyrophilin like 2)
- CDH4 (cadherin 4)
- CRPPA (CDP-L-ribitol pyrophosphorylase A)
- HLA-DRA (major histocompatibility complex, class II, DR alpha)
- PLAC9 (placenta associated 9)
- GRIK4 (glutamate ionotropic receptor kainate type subunit 4)
- AHCY (adenosylhomocysteinase)
- MCPH1 (microcephalin 1)
- GPA33 (glycoprotein A33)
- CFAP77 (cilia and flagella associated protein 77)
- CNTN4 (contactin 4)
- PTAR1 (protein prenyltransferase alpha subunit repeat containing 1)
- KDM4C (lysine demethylase 4C)
- PPTC7 (protein phosphatase targeting COQ7)
- MAGI2 (membrane associated guanylate kinase, WW and PDZ domain containing 2)
- ROBO2 (roundabout guidance receptor 2)
- RPTOR (regulatory associated protein of MTOR complex 1)
- AGBL1 (AGBL carboxypeptidase 1)
- WWC1 (WW and C2 domain containing 1)
- PHACTR2 (phosphatase and actin regulator 2)
- GPR75-ASB3 (GPR75-ASB3 readthrough)
- SCHIP1 (schwannomin interacting protein 1)
- SHANK1 (SH3 and multiple ankyrin repeat domains 1)
- DISP2 (dispatched RND transporter family member 2)
- CDK19 (cyclin dependent kinase 19)
- TMEM35A (transmembrane protein 35A)
- LOC647323
- UROC1 (urocanate hydratase 1)
- LDB2 (LIM domain binding 2)
- CNOT2 (CCR4-NOT transcription complex subunit 2)
- AVEN (apoptosis and caspase activation inhibitor)
- KIF26B (kinesin family member 26B)
- ASIC2 (acid sensing ion channel subunit 2)
- PCDH7 (protocadherin 7)
- TBC1D22A (TBC1 domain family member 22A)
- LUZP2 (leucine zipper protein 2)
- ERLEC1 (endoplasmic reticulum lectin 1)
- RYR2 (ryanodine receptor 2)
- PDZRN4 (PDZ domain containing ring finger 4)
- SDK2 (sidekick cell adhesion molecule 2)
- MS4A15 (membrane spanning 4-domains A15)
- SLC36A1 (solute carrier family 36 member 1)
- CACNG4 (calcium voltage-gated channel auxiliary subunit gamma 4)
- KTN1 (kinectin 1)
- POU6F2 (POU class 6 homeobox 2)
- PCSK6 (proprotein convertase subtilisin/kexin type 6)
- LOC339298 (uncharacterized LOC339298)
- NUTM1 (NUT midline carcinoma family member 1)
- ASB3 (ankyrin repeat and SOCS box containing 3)
- CDCP1 (CUB domain containing protein 1)
- PENK (proenkephalin)
- FAM169BP (family with sequence similarity 169 member B, pseudogene)
- LPP (LIM domain containing preferred translocation partner in lipoma)
- PRNT (prion locus lncRNA, testis expressed)
- IKZF5 (IKAROS family zinc finger 5)
- DAAM1 (dishevelled associated activator of morphogenesis 1)
- ALDH9A1 (aldehyde dehydrogenase 9 family member A1)
- CKMT2 (creatine kinase, mitochondrial 2)
- ERC2 (ELKS/RAB6-interacting/CAST family member 2)
- KANK1 (KN motif and ankyrin repeat domains 1)
- ZBTB7C (zinc finger and BTB domain containing 7C)
- NPHP4 (nephrocystin 4)
- AGTR1 (angiotensin II receptor type 1)
- ARPC1A (actin related protein 2/3 complex subunit 1A)
- PPM1L (protein phosphatase, Mg2+/Mn2+ dependent 1L)
- PDZD2 (PDZ domain containing 2)
- ARMC9 (armadillo repeat containing 9)
- MYL2 (myosin light chain 2)
- TMPRSS4 (transmembrane serine protease 4)
- MYO1D (myosin ID)
- FRMD4A (FERM domain containing 4A)
- STIM1 (stromal interaction molecule 1)
- L3HYPDH (trans-L-3-hydroxyproline dehydratase)
- GLIS3 (GLIS family zinc finger 3)
- PRAG1 (PEAK1 related, kinase-activating pseudokinase 1)
- LINGO2 (leucine rich repeat and Ig domain containing 2)
- NNT (nicotinamide nucleotide transhydrogenase)
- CALN1 (calneuron 1)
- STK32B (serine/threonine kinase 32B)
- PTPRM (protein tyrosine phosphatase receptor type M)
- ZNF385D (zinc finger protein 385D)
- BSN (bassoon presynaptic cytomatrix protein)
- PLGRKT (plasminogen receptor with a C-terminal lysine)
- ZNF451 (zinc finger protein 451)
- WWOX (WW domain containing oxidoreductase)
- MACROD2 (mono-ADP ribosylhydrolase 2)
- BEST3 (bestrophin 3)
- MORN5 (MORN repeat containing 5)
- STMN2 (stathmin 2)
- TP73 (tumor protein p73)
- ZPBP (zona pellucida binding protein)
- MTCH1 (mitochondrial carrier 1)
- LOC401324 (uncharacterized LOC401324)
- CTNNA2 (catenin alpha 2)
- FNDC1 (fibronectin type III domain containing 1)
- CDC42BPA (CDC42 binding protein kinase alpha)
- ASTN2 (astrotactin 2)
- LDLRAD3 (low density lipoprotein receptor class A domain containing 3)
- TMEM44 (transmembrane protein 44)
- ST8SIA5 (ST8 alpha-N-acetyl-neuraminide alpha-2,8-sialyltransferase 5)
- APCDD1L (APC down-regulated 1 like)
- NTN1 (netrin 1)
- MSRA (methionine sulfoxide reductase A)
- PRR5L (proline rich 5 like)
- MS4A10 (membrane spanning 4-domains A10)
- CSMD1 (CUB and Sushi multiple domains 1)

Set: non-caseating epithelioid cell granulomatosis
The presence of multiple epithelioid cell granulomas consist of highly differentiated mononuclear phagocytes (epithelioid cells and giant cells) and lymphocytes, not exhibiting caseation (a form of necrosis in which the tissue changes into a dry, amorphous mass said to resemble cheese). (Human Phenotype Ontology, HP_0012220)
Link: http://jjwanglab.org/gwasdb/gwasdb2/gwasdb2/go_trait/HP:0012220
